# mesenchymal cell differentiation

Organism: Homo sapiens
Source: miEAA, miRPathDB GO Biological process mature

microRNAs (63):
- hsa-miR-429
- hsa-miR-204-5p
- hsa-miR-590-5p
- hsa-miR-206
- hsa-miR-29b-1-5p
- hsa-miR-744-5p
- hsa-miR-34a-3p
- hsa-miR-18a-5p
- hsa-miR-205-5p
- hsa-miR-29c-3p
- hsa-miR-200a-5p
- hsa-miR-200a-3p
- hsa-miR-34a-5p
- hsa-miR-4667-5p
- hsa-miR-26a-5p
- hsa-miR-138-5p
- hsa-miR-34b-5p
- hsa-miR-6761-3p
- hsa-miR-451a
- hsa-miR-9-5p
- hsa-miR-224-5p
- hsa-miR-34c-3p
- hsa-miR-21-5p
- hsa-miR-126-3p
- hsa-miR-182-5p
- hsa-miR-130a-3p
- hsa-miR-153-3p
- hsa-miR-187-3p
- hsa-miR-4693-5p
- hsa-miR-203a-3p
- hsa-miR-185-5p
- hsa-miR-200b-3p
- hsa-miR-218-5p
- hsa-miR-148a-3p
- hsa-miR-101-3p
- hsa-miR-4700-5p
- hsa-miR-5003-5p
- hsa-miR-199a-5p
- hsa-miR-196b-5p
- hsa-miR-200c-3p
- hsa-miR-29b-3p
- hsa-miR-494-3p
- hsa-miR-449a
- hsa-miR-34c-5p
- hsa-miR-4782-3p
- hsa-miR-9-3p
- hsa-miR-155-5p
- hsa-miR-146a-5p
- hsa-miR-491-5p
- hsa-miR-125a-5p
- hsa-miR-29a-3p
- hsa-miR-3151-5p
- hsa-miR-8089
- hsa-miR-410-3p
- hsa-miR-98-3p
- hsa-miR-144-3p
- hsa-miR-376a-5p
- hsa-miR-181a-5p
- hsa-miR-128-3p
- hsa-miR-22-3p
- hsa-miR-145-5p
- hsa-miR-214-3p
- hsa-miR-124-3p
